Organism: Sus scrofa
Source: Gene Ontology annotations
Aspect: biological process
Evidence codes: IBA biological aspect of ancestor; IEA electronic annotation; ISS sequence or structural similarity

Genes annotated directly (4):
- CSN1S1 (casein alpha s1): involved in, IBA
- TGFB3 (transforming growth factor beta 3): involved in, ISS; IEA
- TGFB1 (transforming growth factor beta 1): involved in, ISS; IEA
- TGFB2 (transforming growth factor beta 2): involved in, ISS

Genes annotated directly: involved in, IEA (4):
- ABHD2 (abhydrolase domain containing 2, acylglycerol lipase)
- NR1H3 (nuclear receptor subfamily 1 group H member 3)
- UBE3A (ubiquitin protein ligase E3A)
- YAP1 (Yes1 associated transcriptional regulator)

Further genes annotated to more specific terms (1):
VPS54

GO term: response to progesterone
Any process that results in a change in state or activity of a cell or an organism (in terms of movement, secretion, enzyme production, gene expression, etc.) as a result of a progesterone stimulus.
Identifier: GO:0032570
Synonyms: response to progesterone stimulus
Parent terms: is a response to steroid hormone; is a response to ketone
Child terms with annotated genes: cellular response to progesterone stimulus (1)
